Organism: Caenorhabditis elegans
Source: WormBase development annotations

Genes expressed at this stage: WBPaper00040986 (56):
alr-1 ama-1 attf-4 C25D7.10 C50F7.5 cdc-5L ceh-16 ceh-21 ceh-41 ceh-43 ceh-6 cep-1 cnd-1 dhhc-10 die-1 dsl-1 egl-27 egl-5 elt-1 elt-6 eor-1 F21D5.9 fkh-4 gadr-1 ges-1
glp-1 lin-26 lin-39 lsy-27 mab-5 madf-10 mnm-2 moe-3 myrf-2 nfyb-1 nhr-171 nhr-23 nhr-25 nhr-49 nhr-68 nhr-69 pal-1 pgp-3 pha-4 R144.3 rad-54.L2 rbm-26 saeg-2 sdz-28 sup-37
swsn-7 tbx-8 tps-2 ttx-3 unc-130 zip-8

Life stage: 459 min post first-cleavage Ce
The time period encompassing the 459th minute post first cleavage at 20 Centigrade with respect to Sulston's lineage tree.
Identifier: WBls:0000570
Parent terms: is a occurrent; is a C. elegans life stage occurring during 1.5-fold embryo; part of 1.5-fold embryo Ce
